Organism: Homo sapiens
Source: Enrichr library Rare Diseases AutoRIF ARCHS4 Predictions
Set type: genes associated with a disease
Resource: https://amp.pharm.mssm.edu/geneshot/

Genes (200):
ABCD1, ACE2, ACP2, ACP5, ACSL1, ACSL5, ACSS2, ACY1, ADAMDEC1, AGPAT2, AKR7A3, ALDOB, AMN, ANPEP, ANXA11, AOC1, APOA4, APOBEC1, ARAP1, BCL3, BTNL3, BTNL8, C1orf115, C1QC, C2,
C3AR1, CAPG, CCL15-CCL14, CCR1, CD68, CDHR2, CDHR5, CES2, CHAD, CHP2, CLCA1, CLDN23, CLRN3, COL10A1, CPO, CREB3L3, CRYL1, CSF1R, CTSA, CTSB, CTSD, CTSH, CTSZ, CUBN, CXCL16,
CYP27A1, CYP2C18, CYP2J2, CYP4F12, CYP4F2, DGAT1, DHRS11, DPEP1, DPP4, ENPEP, ENTPD8, EPS8L3, FABP1, FABP2, FABP6, FBP1, FCGRT, FLVCR2, FTL, GAA, GBA3, GK, GM2A, GNA11, GNS,
GPA33, GRN, GUCA2A, GUCA2B, GUCY2C, HEXB, HHLA2, HNF4A, HNF4G, HNMT, HSD17B11, HSD3B7, IBSP, IFI30, IFNGR2, IL13RA1, ISX, ITLN2, KHK, KIAA2013, LAMP1, LAP3, LASP1, LHFPL2, LILRB4,
LRP10, MAN2B1, MAOA, MAPK13, MEP1A, MEP1B, MEPE, MGAM, MGAT1, MGAT4B, MGLL, MISP, MOGAT2, MTTP, MUC17, MVP, MYO1A, NAALADL1, NHERF4, NINJ1, NPL, NR1H3, NR1H4, NR1I2, NUCB1,
OAT, OMD, OSCAR, OTC, PARP12, PBLD, PCK1, PCK2, PEPD, PHGR1, PILRA, PLAUR, PLB1, PLCB3, PLEKHG6, PLEKHO2, PLS1, PMP22, PRAP1, PRKCD, PRR15L, PSAP, PTPRH, RAB20, RBM47,
RBP2, RETSAT, SEC16B, SECTM1, SELENOP, SFRP4, SI, SIGLEC1, SIRPA, SLC10A2, SLC13A2, SLC15A3, SLC23A1, SLC28A1, SLC36A1, SLC39A5, SLC46A3, SLC51B, SLC5A1, SLC5A12, SLC5A9, SLC67A1, SLC6A19, SLC7A7, SLC7A9,
SLCO2B1, SOST, SPSB1, SQOR, SULT1A2, TCIRG1, TDP2, TGOLN2, TMBIM1, TMEM127, TMEM37, TMIGD1, TNFRSF1A, TNFSF10, TNIP1, TNS3, TOM1, TREM2, TYMP, UGT2A3, UNC93B1, VDR, VIL1, VNN1, XPNPEP2

Gene list: Arterial calcification of infancy
